Set: transcriptional activator activity, RNA polymerase II core promoter proximal region sequence-specific binding (GO:0001077)
Species: Danio rerio
Database: FishEnrichr library GO Molecular Function 2018
Set type: genes annotated to a Gene Ontology molecular function

Genes (101):
- hlfb (HLF transcription factor, PAR bZIP family member b)
- mespaa (mesoderm posterior aa)
- irf4a (interferon regulatory factor 4a)
- ssbp3b (single stranded DNA binding protein 3b)
- zgc:113220 (zgc:113220)
- tefa (TEF transcription factor, PAR bZIP family member a)
- gata6 (GATA binding protein 6)
- gata2b (GATA binding protein 2b)
- sox2 (SRY-box transcription factor 2)
- zic3 (zic family member 3 heterotaxy 1 (odd-paired homolog, Drosophila))
- zgc:110158 (zgc:110158)
- bcl11bb (BCL11 transcription factor B b)
- mef2aa (myocyte enhancer factor 2aa)
- rbpjb (recombination signal binding protein for immunoglobulin kappa J region b)
- zic2a (zic family member 2 (odd-paired homolog, Drosophila), a)
- gata4 (GATA binding protein 4)
- ebf1a (EBF transcription factor 1a)
- hey2 (hes related family bHLH transcription factor with YRPW motif 2)
- gata2a (GATA binding protein 2a)
- mef2ab (myocyte enhancer factor 2ab)
- dbpa (D-box binding PAR bZIP transcription factor a)
- camta1a (calmodulin binding transcription activator 1a)
- nr4a2a (nuclear receptor subfamily 4, group A, member 2a)
- gcm2 (GCM transcription factor 2)
- LOC101883959
- znf143b (zinc finger protein 143b)
- camta2 (calmodulin binding transcription activator 2)
- fezf2 (FEZ family zinc finger 2)
- msgn1 (mesogenin 1)
- sox4a (SRY-box transcription factor 4a)
- sox1b (SRY-box transcription factor 1b)
- mef2cb (myocyte enhancer factor 2cb)
- si:dkey-210j14
- LOC101883594
- mespab (mesoderm posterior ab)
- rbpjl (recombination signal binding protein for immunoglobulin kappa J region-like)
- helt (helt bHLH transcription factor)
- ddit3 (DNA damage inducible transcript 3)
- znf296 (zinc finger protein 296)
- hoxc5a (homeobox C5a)
- mef2d (myocyte enhancer factor 2d)
- sox11b (SRY-box transcription factor 11b)
- gata1a (GATA binding protein 1a)
- onecutl (one cut domain, family member, like)
- hlfa (HLF transcription factor, PAR bZIP family member a)
- bcl11ba (BCL11 transcription factor B a)
- camta1b (calmodulin binding transcription activator 1b)
- mespbb (mesoderm posterior bb)
- zic2b (zic family member 2 (odd-paired homolog, Drosophila) b)
- hey1 (hes related family bHLH transcription factor with YRPW motif 1)
- pitx3 (paired-like homeodomain 3)
- onecut3a (one cut homeobox 3a)
- dbpb (D-box binding PAR bZIP transcription factor b)
- sox11a (SRY-box transcription factor 11a)
- meox1 (mesenchyme homeobox 1)
- si:ch211-262e15
- ebf1b (EBF transcription factor 1b)
- hoxb5a (homeobox B5a)
- gata3 (GATA binding protein 3)
- pitx2 (paired-like homeodomain 2)
- gata5 (GATA binding protein 5)
- hoxb6b (homeobox B6b)
- hoxc6a (homeobox C6a)
- onecut2 (one cut homeobox 2)
- ebf2 (EBF transcription factor 2)
- ssbp3a (single stranded DNA binding protein 3a)
- tefb (TEF transcription factor, PAR bZIP family member b)
- mef2ca (myocyte enhancer factor 2ca)
- ebf3a (EBF transcription factor 3a)
- foxk1 (forkhead box K1)
- nr4a3 (nuclear receptor subfamily 4, group A, member 3)
- gata1b (GATA binding protein 1b)
- mespba (mesoderm posterior ba)
- sox4b (SRY-box transcription factor 4b)
- pitx1 (paired-like homeodomain 1)
- znf219 (zinc finger protein 219)
- meox2a (mesenchyme homeobox 2a)
- tcf21 (transcription factor 21)
- ssbp2b (single stranded DNA binding protein 2b)
- hoxb7a (homeobox B7a)
- si:ch211-130m23
- LOC100334756
- rbpja (recombination signal binding protein for immunoglobulin kappa J region a)
- hoxc6b (homeobox C6b)
- zbtb17 (zinc finger and BTB domain containing 17)
- hoxb6a (homeobox B6a)
- prdm4 (PR domain containing 4)
- ssbp4 (single stranded DNA binding protein 4)
- sox1a (SRY-box transcription factor 1a)
- meox2b (mesenchyme homeobox 2b)
- hoxb5b (homeobox B5b)
- mef2b (myocyte enhancer factor 2b)
- nr4a1 (nuclear receptor subfamily 4, group A, member 1)
- nr4a2b (nuclear receptor subfamily 4, group A, member 2b)
- heyl (hes related family bHLH transcription factor with YRPW motif like)
- LOC103911606
- foxk2
- znf750 (zinc finger protein 750)
- hoxa5a (homeobox A5a)
- onecut1 (one cut homeobox 1)
- ebf3b (EBF transcription factor 3b)
